# HP_CONSPICUOUSLY_HAPPY_DISPOSITION

Organism: Homo sapiens
Source: MSigDB 2026.2.Hs, Human Phenotype Ontology

Conspicuously happy disposition. An unusually happy demeanor over time, which can also be observed during inappropriate situations that should, for example, cause distress, fear, or anger. []

Members (5):
SLC9A6 HNRNPH2 SIN3A SATB2 KANSL1

Exact source: HP:0100024
